cytoplasmic microtubule
Homo sapiens, Harmonizome dataset COMPARTMENTS Curated Protein Localization Evidence Scores

Any microtubule in the cytoplasm of a cell. (Gene Ontology, GO_0005881)

Set type: cellular component
Association: protein-cellular component associations by integrating evidence from manual literature curation
Measurement: association by literature curation

Genes (47):
GRAMD2B ENKD1 CLASP1 SCTR CLASP2 BCL10 SRPRB CIMAP1D TMEM214 SNPH BIRC5 SPACA9 SERP1 SELENOS HID1 REEP2 ARL3 DCXR GTSE1 CYP2A6 CLMP MAP10 PAFAH1B1 TUBGCP2 BCAS3
KIF18B AXIN1 AXIN2 SSX2B APC RANBP10 SSX2 CLIP2 TUBA1C MAPRE1 MAP9 TUBA1B TUBA1A CKAP2 TUBG1 TUBG2 TRPV4 HDAC6 SS18 CEP162 ARL6 ARFGEF2
